PMC7359337-41598 2020 68141 MOESM4 ESM.xlsx-up-Supplementary Table S3
Homo sapiens, Enrichr library Rummagene signatures

Study: PMC7359337
Set type: gene sets mined from supplementary tables of open-access papers
Resource: https://rummagene.com/

Labelled up (332):
ABCC1, ABCC12, ABCC9, ABTB1, ADAMTSL5, ADM2, ADRA2A, AGAP1, AHDC1, AKR1B10, AKR1B15, AKT1S1, ANKRD11, ANKRD13B, ANP32B, ANXA2R, APOBEC3B, APOBEC3D, APOBEC3F, APOBEC3G, APOBEC3H, APOD, ARHGAP11A, ARHGAP26, ARHGDIA,
AS3MT, ASH2L, ATF3, ATIC, ATP5F1D, ATP8B3, B4GALT1, BAHCC1, BARX2, BAZ2A, BCL3, BCL9, BRD3, BTG2, CAMTA2, CASZ1, CBFA2T3, CBX7, CCDC120, CCDC159, CCDC169, CCDC200, CCN1, CCR8, CD44,
CDSN, CEACAM1, CEACAM19, CEACAM5, CEACAM6, CEACAM7, CELSR1, CENATAC, CHAMP1, CHERP, CLPTM1, CNOT3, COL1A1, COL8A1, CREB3L1, CRTC1, CRTC2, CSAD, CTSD, CYB5R3, CYP2S1, CYP4F22, DNAH1, DNAJC18, DNALI1,
DNTTIP1, DOCK10, DOCK6, DOT1L, DTNBP1, DUSP1, DUSP8, DYNC2I1, DYSF, ECM1, EDC3, EEFSEC, EGR1, EGR3, EIF1, EPN3, EPPK1, F8A1, F8A2, F8A3, FA2H, FAM178B, FAM193A, FBRSL1, FBXL16,
FCGR2A, FCGR2B, FCGR2C, FMN1, FNBP4, FOS, FOSB, FOXP4, FRMD4A, FSIP2, FTH1, FUS, GATA2, GATA4, GDF15, GNE, GPR156, GREB1, HEBP1, HK2, HMGN5, HNRNPA3, HNRNPH3, HNRNPU, HNRNPUL2,
HOXC6, HSD11B2, HSPA5, HYPK, ID1, ID3, IER2, IFITM10, IFT54, IGFBP4, IL18BP, INSM1, IRS2, ITIH6, JUN, JUND, KIAA1217, KLF15, KLF2, KLF4, KLF6, KLF7, KLRD1, KRT15, LRCH4,
LRFN3, LRP1, LRRK1, LY6G5B, LYPD3, LZTS3, MAML3, MAP1LC3B, MAP1LC3B2, MAP2K5, MAPRE3, MAPT, MARK4, MAST3, MEF2D, MIDN, MLLT1, MNT, MPV17L, MSRB1, MT-ATP6, MT-ATP8, MT-CO1, MT-CO2, MT-CO3,
MT-CYB, MT-ND1, MT-ND2, MT-ND3, MT-ND4, MT-ND4L, MT-ND6, MYADM, MYH11, MYO15A, MYT1, NAA60, NAV1, NCAPH2, NCOR2, NDRG2, NECAB2, NFIX, NOS1AP, NPDC1, NR1D1, NR4A1, NR4A2, NRARP, OCEL1,
PABPC1, PABPC1L, PABPC3, PAK4, PANX2, PBDC1, PCBP1, PCDHGA4, PER1, PHACTR4, PIP5K1C, PITPNB, PLEKHN1, PLIN4, PLIN5, PLPPR2, PLXNA3, PLXNB3, PNPLA2, PODXL, POLR2J, POLR2J2, POLR2J3, PPP1R10, PPP1R15A,
PPP2R2A, PPTC7, PRAF2, PRCC, PRDM5, PRPF38B, PSG1, PSG3, PSG4, PSG6, PSG7, PSG8, PSG9, PTMS, PTP4A1, RAB11B, RAB13, RAB4B, RAP1A, RARA, RASD1, RAVER1, RBM43, RGS11, RHOF,
RPIA, SAFB2, SAXO2, SCAF4, SEC63, SEMA6B, SETD1A, SF1, SF3A1, SF3A2, SF3B4, SKI, SLC16A13, SLC16A7, SLC16A8, SLC27A1, SLC29A3, SLC35C1, SLC38A3, SLC4A11, SLC6A9, SLCO3A1, SMIM5, SNED1, SNRNP200,
SORBS3, SPATA2, SPDYE4, SRM, SRPRA, SRRM1, STARD9, STX16, STX4, SULT1B1, TAF15, TAF3, TAGLN, TBC1D10C, TESK1, TEX14, TFAP2A, TMEM212, TNS4, TOB1, TOGARAM2, TOP1, TPCN1, TRA2A, TRAPPC1,
TRAPPC3L, TSC22D2, TTBK1, TTLL3, TVP23B, TVP23C, TVP23C-CDRT4, U2AF1, UBALD1, ULK1, USP4, WBP2, WHRN, WIPF2, YJEFN3, ZBTB7A, ZC3H13, ZFAND3, ZFP36, ZFPM1, ZFR2, ZHX2, ZNF296, ZNF326, ZNF385C,
ZNF414, ZNF580, ZNF628, ZNF750, ZRSR2, ZRSR2P1, ZYX
